Organism: Homo sapiens
Source: miEAA, miRTarBase mature

microRNAs (3):
hsa-miR-1-3p hsa-miR-155-5p hsa-miR-7-5p

microRNA set: EXOC3
